# hypertrophic chondrocyte

Organism: Danio rerio
Source: FishEnrichr library Phenotype GeneRIF Predicted zscore
Set type: genes predicted for the term from their co-expression with genes already linked to it

Genes (89):
itgb1a, myo1b, actn3a, kdm2aa, pcdh18b, kremen1, myo18aa, shox, vclb, angptl2b, adgra2, cav1, col9a1b, loxl3b, ntn2, cdh2, epha4a, fzd2, yap1, bmp2a, fbn3, tnni2a.4, sfrp2, lamb1a, gli2b,
gatm, slit3, cyp26b1, col1a1b, klf2b, col11a2, satb2, creb3l2, isl2a, sp7, ifitm5, smyhc1, cdon, bmper, myh10, boc, col18a1a, ccdc80, sparc, meis1b, erbb3b, nkx3-2, lrp5, plod1a, col10a1a,
dlx3b, net1, lama5, mmp15b, ephb4b, frem1b, flncb, ngs, znf503, shha, foxc1b, mmp14a, tbx2b, gli2a, col4a6, sdc2, fgfr2, col2a1a, col1a2, myhz2, wnt5b, pax9, entpd5a, akt2, ybx1,
ptch2, abcc6a, mylpfa, shhb, serpinh1b, gsk3ba, col4a5, igf2b, egf, col1a1a, sptan1, heg1, foxc1a, zeb1b
